Glossophaga soricina: curated Gene Ontology annotations
Source: UniProt-GOA
Evidence codes: ISS sequence or structural similarity

mitochondrial inner membrane (cellular component, GO:0005743)
- MT-CYB (Cytochrome b): located in, ISS
